Set: NCIH1339 LUNG
Species: Homo sapiens
Database: Enrichr library Cancer Cell Line Encyclopedia
Set type: genes highly expressed in a cancer cell line relative to other lines
Resource: https://portals.broadinstitute.org/ccle/home

Genes (76):
SLAMF8, OSCAR, VSTM1, LOC100506358, ZNF470, SAGE1, C6orf58, CSF3, LOC100287558, NLRP5, NIM1K, PHF2P1, CCL20, PTPRN, TRIML2, PID1, LOC100506622, MTHFD2L, LOC100130938, IL11, CXCL3, FPR1, LOC144571, C5orf58, SPESP1,
SLITRK1, ZNF234, MYOD1, KCNA7, TCHH, DAW1, MAGEB2, RASL10A, LOC145783, RSPO3, SNHG28, LINC00473, SPHKAP, INSYN2A, SPPL2A, RAB12, DPPA2, GPR4, ADCY8, PF4V1, HSPA1L, LINC00460, MMP9, ZP1, LINC00470,
PXT1, MAGEA10, CHRNA1, CXCL5, SPATA31D1, NME9, FPR2, MDGA2, NLGN4Y, LOC100505971, PPP4R3C, ENPP1, NPFFR2, FAM133A, LOC100505592, MAGEA11, LRRC63, CXCL6, LOC100131691, LOC100505668, TNIP3, TDRD9, FAM162B, CKM, LOC401052,
UBA6
